malate dehydrogenase (decarboxylating) (NADP+) activity
Drosophila melanogaster, Gene Ontology annotations

Catalysis of the reaction: (S)-malate + NADP+ = pyruvate + CO2 + NADPH.

Identifier: GO:0004473
Parent terms: is a malic enzyme activity; is a oxidoreductase activity, acting on the CH-OH group of donors, NAD or NADP as acceptor
Aspect: molecular function
Evidence codes: IBA biological aspect of ancestor; IDA direct assay; IEA electronic annotation; IMP mutant phenotype; ISS sequence or structural similarity

Genes annotated directly (5):
- Men-b (Malic enzyme b): enables, ISS; IBA
- CG7848 (uncharacterized protein): enables, IBA
- Menl-2 (Malic enzyme like-2): enables, IEA; IBA
- Menl-1 (Malic enzyme like-1): enables, IBA
- Men (Malic enzyme): enables, IDA PMID:109448; IMP PMID:12398416; IDA PMID:20700104; IDA PMID:25511696; 2 more
